microRNA set: DCAF7
Species: Homo sapiens
Database: miEAA, NPInter precursor

microRNAs (4):
hsa-mir-148b, hsa-mir-26a-1, hsa-mir-222, hsa-mir-148a
